Organism: Homo sapiens
Source: MSigDB 2026.2.Hs, Human Phenotype Ontology

Members (25):
ALDH18A1, ALG5, ALG9, ATP6V1B1, BICC1, BNC2, CFI, CHASERR, DNAJB11, EFEMP2, ELN, FBLN5, GANAB, HOXA13, IFT140, KCTD1, LTBP1, MED12, MYH11, NEK8, PKD1, PKD2, PPP2R5C, XDH, ZMYM3

Gene list: HP_PYELONEPHRITIS
Pyelonephritis. An inflammation of the kidney involving the parenchyma of kidney, the renal pelvis and the kidney calices. [https://orcid.org/0000-0002-0736-9199]
Exact source: HP:0012330
